# phosphatidylinositol-3,4-bisphosphate binding

Organism: Saccharomyces cerevisiae S288C
Source: Gene Ontology annotations
Aspect: molecular function
Evidence codes: IBA biological aspect of ancestor; IDA direct assay

Binding to phosphatidylinositol-3,4-bisphosphate, a derivative of phosphatidylinositol in which the inositol ring is phosphorylated at the 3' and 4' positions.

Genes annotated directly (3):
- SSO1 (syntaxin): enables, IDA PMID:19502581
- OSH6 (oxysterol-binding protein OSH6): enables, IDA PMID:16156791
- OPY1 (Opy1p): enables, IBA

Identifier: GO:0043325
Parent terms: is a phosphatidylinositol bisphosphate binding
